Organism: Xenopus tropicalis
Source: Alliance of Genome Resources disease annotations
Evidence codes: IEA electronic annotation

Associated genes (168):
- timm44: marker via orthology, IEA based on Timm44 (Rno)
- sod3: implicated via orthology, IEA based on SOD3 (Hsa)
- robo1: marker via orthology, IEA based on Robo1 (Rno)
- tnf: implicated via orthology, IEA based on TNF (Hsa) | marker via orthology, IEA based on TNF (Hsa)
- serpine1: implicated via orthology, IEA based on SERPINE1 (Hsa)
- mhc1-uba13.3: implicated via orthology, IEA based on HFE (Hsa)
- apob: implicated via orthology, IEA based on APOB (Hsa)
- mhc1-uba7.5: implicated via orthology, IEA based on HFE (Hsa)
- LOC105946938: marker via orthology, IEA based on IL1B (Hsa)
- cdkal1: implicated via orthology, IEA based on CDKAL1 (Hsa)
- serpinf1 (serpin peptidase inhibitor, clade F (alpha-2 antiplasmin, pigment epithelium derived factor), member 1): implicated via orthology, IEA based on SERPINF1 (Hsa) | marker via orthology, IEA based on SERPINF1 (Hsa); IEA based on SERPINF1 (Hsa), Serpinf1 (Rno)
- LOC100494903: implicated via orthology, IEA based on ICAM1 (Hsa) | marker via orthology, IEA based on ICAM1 (Hsa), Icam1 (Rno)
- ccl5: marker via orthology, IEA based on CCL5 (Hsa)
- apoa4: marker via orthology, IEA based on APOA4 (Hsa)
- gapdh: marker via orthology, IEA based on Gapdh (Rno)
- nppa: marker via orthology, IEA based on NPPA (Hsa)
- egfr: marker via orthology, IEA based on EGFR (Hsa)
- vegfb: marker via orthology, IEA based on VEGFA (Hsa), Vegfa (Rno) | implicated via orthology, IEA based on VEGFA (Hsa)
- mhc1-uba7.3: implicated via orthology, IEA based on HFE (Hsa)
- eng: marker via orthology, IEA based on ENG (Hsa)
- itgb3: marker via orthology, IEA based on ITGB3 (Hsa)
- cxcl9: marker via orthology, IEA based on CXCL10 (Hsa)
- igf1r: marker via orthology, IEA based on Igf1r (Rno)
- gstt1: implicated via orthology, IEA based on GSTT1 (Hsa)
- mhc1-uba2.2: implicated via orthology, IEA based on HFE (Hsa)
- apcs.2: marker via orthology, IEA based on CRP (Hsa)
- mmp9.2: implicated via orthology, IEA based on MMP9 (Hsa) | marker via orthology, IEA based on MMP9 (Hsa)
- xrcc1: implicated via orthology, IEA based on XRCC1 (Hsa)
- mhc1-uba14: implicated via orthology, IEA based on HFE (Hsa)
- mhc1-uba16: implicated via orthology, IEA based on HFE (Hsa)
- npr3: marker via orthology, IEA based on Npr3 (Rno)
- crp.1: marker via orthology, IEA based on CRP (Hsa)
- LOC100496615: implicated via orthology, IEA based on ANG (Hsa)
- il1b: marker via orthology, IEA based on IL1B (Hsa)
- serpina3m: marker via orthology, IEA based on SERPINA4 (Hsa)
- mmp2: marker via orthology, IEA based on MMP2 (Hsa)
- itga2 (integrin subunit alpha 2): implicated via orthology, IEA based on ITGA2 (Hsa)
- casp9: marker via orthology, IEA based on CASP9 (Hsa)
- mhc1-uba13.4: implicated via orthology, IEA based on HFE (Hsa)
- aoc3: marker via orthology, IEA based on AOC3 (Hsa)
- mhc1-uba7.2: implicated via orthology, IEA based on HFE (Hsa)
- fuca1: marker via orthology, IEA based on Fuca1 (Rno)
- itga4: implicated via orthology, IEA based on Itga4 (Rno)
- acp1: implicated via orthology, IEA based on ACP1 (Hsa)
- mhc1-uba16.2: implicated via orthology, IEA based on HFE (Hsa)
- fgf2: marker via orthology, IEA based on FGF2 (Hsa), Fgf2 (Rno) | implicated via orthology, IEA based on FGF2 (Hsa)
- LOC105948230: marker via orthology, IEA based on SERPINA4 (Hsa)
- kdm1a: marker via orthology, IEA based on KDM1A (Hsa), Kdm1a (Rno)
- mhc1-uba13.2: implicated via orthology, IEA based on HFE (Hsa)
- cldn1: marker via orthology, IEA based on Cldn1 (Rno)
- ngf: marker via orthology, IEA based on NGF (Hsa) | implicated via orthology, IEA based on Ngf (Rno)
- sgf29: implicated via orthology, IEA based on SGF29 (Hsa)
- hras: implicated via orthology, IEA based on Hras (Rno)
- crp.2: marker via orthology, IEA based on CRP (Hsa)
- aqp4: implicated via orthology, IEA based on Aqp4 (Rno)
- pdx1: implicated via orthology, IEA based on pdx1 (Dre)
- nos1 (nitric oxide synthase 1): marker via orthology, IEA based on Nos1 (Rno)
- sod1: implicated via orthology, IEA based on SOD1 (Hsa)
- f3: marker via orthology, IEA based on F3 (Hsa)
- uts2: marker via orthology, IEA based on UTS2 (Hsa)
- MGC89056: marker via orthology, IEA based on Ocln (Rno)
- atg7: marker via orthology, IEA based on Atg7 (Rno)
- gc: marker via orthology, IEA based on GC (Hsa)
- ace: implicated via orthology, IEA based on ACE (Hsa)
- LOC100487834: implicated via orthology, IEA based on Aqp4 (Rno)
- LOC100496716: marker via orthology, IEA based on IL18 (Hsa)
- mespa (mesoderm posterior homolog A): marker via orthology, IEA based on MESP1 (Hsa)
- il10 (interleukin 10): marker via orthology, IEA based on IL10 (Hsa) | implicated via orthology, IEA based on IL10 (Hsa)
- mhc1-uba6: implicated via orthology, IEA based on HFE (Hsa)
- nr3c1: marker via orthology, IEA based on Nr3c1 (Rno)
- aoc2: marker via orthology, IEA based on AOC3 (Hsa)
- cat: marker via orthology, IEA based on Cat (Rno)
- mhc1-uba1.2 (major histocompatibility complex, class 1, UB alpha chain, subfamily 1, member 2): implicated via orthology, IEA based on HFE (Hsa)
- dll4: marker via orthology, IEA based on DLL4 (Hsa)
- plk4: marker via orthology, IEA based on Plk4 (Rno)
- casp3.2: marker via orthology, IEA based on Casp3 (Rno)
- cfb: implicated via orthology, IEA based on CFB (Hsa)
- akt1 (AKT serine/threonine kinase 1): marker via orthology, IEA based on Akt1 (Rno)
- epo: implicated via orthology, IEA based on EPO (Hsa)
- mysm1: implicated via orthology, IEA based on MYSM1 (Hsa)
- bdnf: marker via orthology, IEA based on Bdnf (Rno)
- elovl4: marker via orthology, IEA based on Elovl4 (Rno)
- ppargc1a: marker via orthology, IEA based on Ppargc1a (Rno)
- slit2: marker via orthology, IEA based on Slit2 (Rno)
- f7: marker via orthology, IEA based on F7 (Hsa)
- flt1 (fms-related tyrosine kinase 1): marker via orthology, IEA based on Flt1 (Rno)
- LOC108644500: marker via orthology, IEA based on Icam1 (Rno)
- il18: marker via orthology, IEA based on IL18 (Hsa)
- agt: implicated via orthology, IEA based on AGT (Hsa), Agt (Rno)
- mhc1-uba4: implicated via orthology, IEA based on HFE (Hsa)
- mhc1-uba7.6: implicated via orthology, IEA based on HFE (Hsa)
- wfs1: implicated via orthology, IEA based on WFS1 (Hsa)
- igf1 (insulin like growth factor 1): implicated via orthology, IEA based on IGF1 (Hsa) | marker via orthology, IEA based on IGF1 (Hsa)
- ace2: implicated via orthology, IEA based on ACE2 (Hsa)
- mhc1-uba12: implicated via orthology, IEA based on HFE (Hsa)
- apcs.3: marker via orthology, IEA based on CRP (Hsa)
- cd34: marker via orthology, IEA based on Cd34 (Rno)
- kdrl: implicated via orthology, IEA based on FLT1 (Hsa) | marker via orthology, IEA based on Flt1 (Rno)
- cyba: marker via orthology, IEA based on Cyba (Rno)
- LOC100490728: implicated via orthology, IEA based on HFE (Hsa)
- vdr: implicated via orthology, IEA based on VDR (Hsa)
- ggt1: marker via orthology, IEA based on GGT1 (Hsa)
- gstm1: implicated via orthology, IEA based on GSTM1 (Hsa)
- mr1l (major histocompatibility complex, class I-related like): implicated via orthology, IEA based on HFE (Hsa)
- angpt1 (angiopoietin 1): implicated via orthology, IEA based on ANGPT1 (Hsa)
- nfe2l2: implicated via orthology, IEA based on Nfe2l2 (Rno)
- vwf: marker via orthology, IEA based on VWF (Hsa)
- becn1: marker via orthology, IEA based on Becn1 (Rno)
- gh2: implicated via orthology, IEA based on GH1 (Hsa)
- mfn2: marker via orthology, IEA based on Mfn2 (Rno)
- LOC116406470: marker via orthology, IEA based on SERPINA4 (Hsa)
- LOC100497496: implicated via orthology, IEA based on CFH (Hsa)
- hif1a: implicated via orthology, IEA based on Hif1a (Rno) | marker via orthology, IEA based on HIF1A (Hsa)
- mhc1-uba7.4: implicated via orthology, IEA based on HFE (Hsa)
- ins: implicated via orthology, IEA based on INS (Hsa)
- cxcl10: marker via orthology, IEA based on CXCL10 (Hsa)
- lta: implicated via orthology, IEA based on LTA (Hsa)
- f13a1: marker via orthology, IEA based on F13A1 (Hsa)
- cat.2: marker via orthology, IEA based on Cat (Rno)
- vcam1: marker via orthology, IEA based on VCAM1 (Hsa)
- eln1: implicated via orthology, IEA based on ELN (Hsa)
- XB5802829: implicated via orthology, IEA based on ANG (Hsa)
- cd59: marker via orthology, IEA based on Cd59b (Rno)
- adipoq: implicated via orthology, IEA based on ADIPOQ (Hsa) | marker via orthology, IEA based on ADIPOQ (Hsa)
- thbs1: marker via orthology, IEA based on Thbs1 (Rno)
- kcnj10: implicated via orthology, IEA based on Kcnj10 (Rno)
- nutf2: implicated via orthology, IEA based on Nutf2 (Rno) | marker via orthology, IEA based on NUTF2 (Hsa)
- pten: marker via orthology, IEA based on Pten (Rno)
- vps26a: implicated via orthology, IEA based on VPS26A (Hsa)
- rbp4: marker via orthology, IEA based on RBP4 (Hsa)
- aldh3b1: implicated via orthology, IEA based on aldh3b1 (Dre)
- apoe: implicated via orthology, IEA based on APOE (Hsa)
- ep300: implicated via orthology, IEA based on Ep300 (Rno)
- retn.3: marker via orthology, IEA based on RETN (Hsa)
- mhc1-uaa: implicated via orthology, IEA based on HLA-B (Hsa); IEA based on HFE (Hsa)
- mhc1-uba16.3: implicated via orthology, IEA based on HFE (Hsa)
- pon2: marker via orthology, IEA based on PON1 (Hsa) | implicated via orthology, IEA based on PON1 (Hsa)
- mhc2-dab: implicated via orthology, IEA based on HLA-DQB1 (Hsa), HLA-DRB1 (Hsa); IEA based on HLA-DQB1 (Hsa)
- mhc1-uba15: implicated via orthology, IEA based on HFE (Hsa)
- adm: marker via orthology, IEA based on ADM (Hsa)
- mhc1-uba13: implicated via orthology, IEA based on HFE (Hsa)
- cfh: implicated via orthology, IEA based on CFH (Hsa)
- svep1l: implicated via orthology, IEA based on CFH (Hsa)
- edn1: marker via orthology, IEA based on EDN1 (Hsa), Edn1 (Rno) | implicated via orthology, IEA based on EDN1 (Hsa)
- clu: implicated via orthology, IEA based on CLU (Hsa)
- ireb2: implicated via orthology, IEA based on Ireb2 (Rno)
- mhc1-uda: implicated via orthology, IEA based on HFE (Hsa)
- azgp1 (provisional): implicated via orthology, IEA based on HFE (Hsa)
- nos3: implicated via orthology, IEA based on NOS3 (Hsa), Nos3 (Rno); IEA based on NOS3 (Hsa) | marker via orthology, IEA based on Nos3 (Rno)
- LOC100494743: marker via orthology, IEA based on ICAM1 (Hsa), Icam1 (Rno) | implicated via orthology, IEA based on ICAM1 (Hsa)
- apoh: marker via orthology, IEA based on APOH (Hsa)
- vtn: marker via orthology, IEA based on VTN (Hsa), Vtn (Rno)
- insr: implicated via orthology, IEA based on Insr (Mmu)
- glo1: implicated via orthology, IEA based on GLO1 (Hsa)
- ocln: marker via orthology, IEA based on Ocln (Rno)
- mhc1-uca: implicated via orthology, IEA based on HFE (Hsa); IEA based on HLA-B (Hsa)
- keap1 (kelch like ECH associated protein 1): marker via orthology, IEA based on Keap1 (Rno)
- mespb: marker via orthology, IEA based on MESP1 (Hsa)
- akr1b1: implicated via orthology, IEA based on AKR1B1 (Hsa), Akr1b1 (Rno); IEA based on AKR1B1 (Hsa) | marker via orthology, IEA based on Akr1b1 (Rno)
- cxcl12: marker via orthology, IEA based on CXCL12 (Hsa)
- mhc1-uba5: implicated via orthology, IEA based on HFE (Hsa)
- hgf: marker via orthology, IEA based on HGF (Hsa)
- mthfr: implicated via orthology, IEA based on MTHFR (Hsa)
- il6: implicated via orthology, IEA based on IL6 (Hsa) | marker via orthology, IEA based on IL6 (Hsa)
- pik3cg: marker via orthology, IEA based on Pik3cg (Rno)
- ccn2: marker via orthology, IEA based on Ccn2 (Rno)
- cat.3: marker via orthology, IEA based on Cat (Rno)
- vegfa: marker via orthology, IEA based on VEGFA (Hsa), Vegfa (Rno) | implicated via orthology, IEA based on VEGFA (Hsa)

Further genes annotated to more specific terms (17):
a2mb, coro1c, bcor, a2m, ccn1, il6r, pdgfb, srsf6, pdgfrb, cald1, enpp2, col6a3, ptpn1, calu, col5a2, pparg, map3k8

Disease: diabetic retinopathy
Disease of the RETINA as a complication of DIABETES MELLITUS. It is characterized by the progressive microvascular complications, such as ANEURYSM, interretinal EDEMA, and intraocular PATHOLOGIC NEOVASCULARIZATION.
Identifier: DOID:8947
Synonyms: diabetic retinopathies; retinal abnormality - diabetes-related
Parent terms: is a diabetic angiopathy; is a retinal vascular disease
Child terms with annotated genes: proliferative diabetic retinopathy (26); background diabetic retinopathy (9)
